# CAPAN2

Organism: Homo sapiens
Source: Harmonizome dataset CCLE Cell Line Gene Mutation Profiles
Set type: cell line
Association: gene-cell line associations by mutation of gene in cell line
Measurement: gene mutation by hybrid capture sequencing

Genes (75):
- TPR (translocated promoter region, nuclear basket protein)
- FANCC (FA complementation group C)
- CDK14 (cyclin dependent kinase 14)
- KLK7 (kallikrein related peptidase 7)
- CUBN (cubilin)
- ABL1 (ABL proto-oncogene 1, non-receptor tyrosine kinase)
- PCDH15 (protocadherin related 15)
- ADAM28 (ADAM metallopeptidase domain 28)
- TMEM123 (transmembrane protein 123)
- FLI1 (Fli-1 proto-oncogene, ETS transcription factor)
- RECQL4 (RecQ like helicase 4)
- NCAM1 (neural cell adhesion molecule 1)
- TEC (tec protein tyrosine kinase)
- FBN2 (fibrillin 2)
- NPR1 (natriuretic peptide receptor 1)
- CAMK2A (calcium/calmodulin dependent protein kinase II alpha)
- SEPTIN9 (septin 9)
- PRKG1 (protein kinase cGMP-dependent 1)
- CLTCL1 (clathrin heavy chain like 1)
- HIF1A (hypoxia inducible factor 1 subunit alpha)
- FGFR3 (fibroblast growth factor receptor 3)
- EPHA6 (EPH receptor A6)
- MAML3 (mastermind like transcriptional coactivator 3)
- ALPK2 (alpha kinase 2)
- STK31 (serine/threonine kinase 31)
- COQ8A (coenzyme Q8A)
- CEP43 (centrosomal protein 43)
- RANBP17 (RAN binding protein 17)
- TSC2 (TSC complex subunit 2)
- BCL3 (BCL3 transcription coactivator)
- STAT5A (signal transducer and activator of transcription 5A)
- RANBP9 (RAN binding protein 9)
- ADAM17 (ADAM metallopeptidase domain 17)
- GUCY2C (guanylate cyclase 2C)
- CREB3L2 (cAMP responsive element binding protein 3 like 2)
- ERCC2 (ERCC excision repair 2, TFIIH core complex helicase subunit)
- SACS (sacsin molecular chaperone)
- CACNB2 (calcium voltage-gated channel auxiliary subunit beta 2)
- CDK11B (cyclin dependent kinase 11B)
- ASTN1 (astrotactin 1)
- RB1 (RB transcriptional corepressor 1)
- MAF (MAF bZIP transcription factor)
- TCERG1L (transcription elongation regulator 1 like)
- NR1H2 (nuclear receptor subfamily 1 group H member 2)
- HECW1 (HECT, C2 and WW domain containing E3 ubiquitin protein ligase 1)
- NOTCH4 (notch receptor 4)
- IGF1R (insulin like growth factor 1 receptor)
- TRIM67 (tripartite motif containing 67)
- VEGFC (vascular endothelial growth factor C)
- PGR (progesterone receptor)
- PIK3C2G (phosphatidylinositol-4-phosphate 3-kinase catalytic subunit type 2 gamma)
- MYLK (myosin light chain kinase)
- OBSCN (obscurin, cytoskeletal calmodulin and titin-interacting RhoGEF)
- PAX3 (paired box 3)
- AKAP12 (A-kinase anchoring protein 12)
- ETV1 (ETS variant transcription factor 1)
- CTDSPL (CTD small phosphatase like)
- PRKDC (protein kinase, DNA-activated, catalytic subunit)
- PPP1R3A (protein phosphatase 1 regulatory subunit 3A)
- GRIA3 (glutamate ionotropic receptor AMPA type subunit 3)
- TNN (tenascin N)
- MAP3K1 (mitogen-activated protein kinase kinase kinase 1)
- NPM1 (nucleophosmin 1)
- LRRK2 (leucine rich repeat kinase 2)
- STK25 (serine/threonine kinase 25)
- KMT2C (lysine methyltransferase 2C)
- NEK3 (NIMA related kinase 3)
- FN1 (fibronectin 1)
- SLC6A8 (solute carrier family 6 member 8)
- BCR (BCR activator of RhoGEF and GTPase)
- RIMS2 (regulating synaptic membrane exocytosis 2)
- CXCL12 (C-X-C motif chemokine ligand 12)
- ILK (integrin linked kinase)
- NKD2 (NKD inhibitor of Wnt signaling pathway 2)
- KRAS (KRas proto-oncogene, GTPase)
